# LINC02219

Organism: Homo sapiens
Source: Enrichr library lncHUB lncRNA Co-Expression
Set type: genes whose expression correlates most with the named gene across public RNA-seq samples
Resource: https://amp.pharm.mssm.edu/lnchub/

Genes (100):
- ABAT (4-aminobutyrate aminotransferase)
- ACSL6 (acyl-CoA synthetase long chain family member 6)
- AGT (angiotensinogen)
- ALDOC (aldolase, fructose-bisphosphate C)
- ALPI (alkaline phosphatase, intestinal)
- AMER2 (APC membrane recruitment protein 2)
- APC2 (APC regulator of Wnt signaling pathway 2)
- APOA4 (apolipoprotein A4)
- APOC2 (apolipoprotein C2)
- APOC4-APOC2 (APOC4-APOC2 readthrough (NMD candidate))
- ASTN1 (astrotactin 1)
- ATP6V1G2 (ATPase H+ transporting V1 subunit G2)
- BAALC (BAALC binder of MAP3K1 and KLF4)
- C12orf43 (chromosome 12 open reading frame 43)
- C17orf100 (chromosome 17 open reading frame 100)
- CCNI2 (cyclin I family member 2)
- CDH20 (cadherin 20)
- CMTM5 (CKLF like MARVEL transmembrane domain containing 5)
- CREB3L3 (cAMP responsive element binding protein 3 like 3)
- CSPG5 (chondroitin sulfate proteoglycan 5)
- CYLC2 (cylicin 2)
- DNER (delta/notch like EGF repeat containing)
- ENHO (energy homeostasis associated)
- FAM181B (family with sequence similarity 181 member B)
- FEZ1 (fasciculation and elongation protein zeta 1)
- FGL1 (fibrinogen like 1)
- FXYD6 (FXYD domain containing ion transport regulator 6)
- GABBR1 (gamma-aminobutyric acid type B receptor subunit 1)
- GOLT1A (golgi transport 1A)
- GPR37L1 (G protein-coupled receptor 37 like 1)
- GPRC5B (G protein-coupled receptor class C group 5 member B)
- GRIK4 (glutamate ionotropic receptor kainate type subunit 4)
- HEPACAM (hepatic and glial cell adhesion molecule)
- HEPN1 (hepatocellular carcinoma, down-regulated 1)
- IL17D (interleukin 17D)
- IQCK (IQ motif containing K)
- KCNJ10 (potassium inwardly rectifying channel subfamily J member 10)
- KLHL32 (kelch like family member 32)
- KYAT1 (kynurenine aminotransferase 1)
- LASP1NB (LASP1 neighbor)
- LBP (lipopolysaccharide binding protein)
- LHFPL4 (LHFPL tetraspan subfamily member 4)
- MTSS2 (MTSS I-BAR domain containing 2)
- NDRG2 (NDRG family member 2)
- NEU4 (neuraminidase 4)
- NFILZ (NFIL3 like basic leucine zipper)
- NIM1K (NIM1 serine/threonine protein kinase)
- NLGN3 (neuroligin 3)
- NRXN2 (neurexin 2)
- PAQR6 (progestin and adipoQ receptor family member 6)
- PCDHGA1 (protocadherin gamma subfamily A, 1)
- PCDHGA10 (protocadherin gamma subfamily A, 10)
- PCDHGA3 (protocadherin gamma subfamily A, 3)
- PCDHGA4 (protocadherin gamma subfamily A, 4)
- PCDHGA5 (protocadherin gamma subfamily A, 5)
- PCDHGA9 (protocadherin gamma subfamily A, 9)
- PCDHGB1 (protocadherin gamma subfamily B, 1)
- PCDHGB4 (protocadherin gamma subfamily B, 4)
- PCDHGB6 (protocadherin gamma subfamily B, 6)
- PCDHGB7 (protocadherin gamma subfamily B, 7)
- PCDHGC4 (protocadherin gamma subfamily C, 4)
- PCDHGC5 (protocadherin gamma subfamily C, 5)
- PCYT1B (phosphate cytidylyltransferase 1B, choline)
- PDZD4 (PDZ domain containing 4)
- PHYHIPL (phytanoyl-CoA 2-hydroxylase interacting protein like)
- PID1 (phosphotyrosine interaction domain containing 1)
- PLEKHB1 (pleckstrin homology domain containing B1)
- POLR2F (RNA polymerase II, I and III subunit F)
- PON2 (paraoxonase 2)
- PPP2R2B (protein phosphatase 2 regulatory subunit Bbeta)
- PRAP1 (proline rich acidic protein 1)
- PROP1 (PROP paired-like homeobox 1)
- PSD2 (pleckstrin and Sec7 domain containing 2)
- PURG (purine rich element binding protein G)
- RAB41 (RAB41, member RAS oncogene family)
- RFTN2 (raftlin family member 2)
- RFX4 (regulatory factor X4)
- RND2 (Rho family GTPase 2)
- SCD5 (stearoyl-CoA desaturase 5)
- SCG3 (secretogranin III)
- SERP2 (stress associated endoplasmic reticulum protein family member 2)
- SFXN5 (sideroflexin 5)
- SLAIN1 (SLAIN family member 1)
- SLC25A18 (solute carrier family 25 member 18)
- SLC25A53 (solute carrier family 25 member 53)
- SLC5A11 (solute carrier family 5 member 11)
- SLC6A1 (solute carrier family 6 member 1)
- SMIM45 (small integral membrane protein 45)
- SPATA3 (spermatogenesis associated 3)
- TEX51 (testis expressed 51)
- THRA (thyroid hormone receptor alpha)
- TM4SF5 (transmembrane 4 L six family member 5)
- TMPRSS5 (transmembrane serine protease 5)
- TSC22D4 (TSC22 domain family member 4)
- TSPO2 (translocator protein 2)
- TTBK1 (tau tubulin kinase 1)
- VNN3P (vanin 3, pseudogene)
- VXN (vexin)
- ZDHHC22 (zDHHC palmitoyltransferase 22)
- ZNF511-PRAP1 (ZNF511-PRAP1 readthrough)
